Organism: Drosophila melanogaster
Source: FlyBase phenotype annotations (phenotypic class, or the anatomical structure affected)

Genes whose perturbation gives this phenotype (4):
- pbl (pebble): pbl<3> (precursor) PMID:9226453; pbl<5> (precursor) PMID:9226453
- rho (rhomboid): rho<7M43>
- S (Star): S<unspecified>
- spi (spitz): spi<unspecified>

Further genes annotated to more specific terms (96):
- abd-A (abdominal A)
- Abd-B (Abdominal B)
- Abd-B::Dfd
- AIF (Apoptosis inducing factor)
- alf
- anon-VI-C4 (anon-VI-C4)
- anon-VII-I8 (anon-VII-I8)
- Antp (Antennapedia)
- Antp::Ubx
- aop (anterior open)
- aos (argos)
- atk (artichoke)
- ato (atonal)
- beat-Ia (beaten path Ia)
- btd (buttonhead)
- btv (beethoven)
- ci (cubitus interruptus)
- Cont (Contactin)
- croc (crocodile)
- ct (cut)
- dco (discs overgrown)
- Debcl (Death executioner Bcl-2)
- Dfd (Deformed)
- Dll (Distal-less)
- dpp (decapentaplegic)
- drk (downstream of receptor kinase)
- Dronc (Death regulator Nedd2-like caspase)
- Egfr (Epidermal growth factor receptor)
- ems (empty spiracles)
- en (engrailed)
- exd (extradenticle)
- eya (eyes absent)
- Fas2 (Fasciclin 2)
- ftz (fushi tarazu)
- fu (fused)
- gcm (glial cells missing)
- gl (glass)
- gsb (gooseberry)
- gsb-n (gooseberry-neuro)
- gt (giant)
- ham (hamlet)
- hb (hunchback)
- hh (hedgehog)
- hid (head involution defective)
- hkb (huckebein)
- Hsc70-4 (Heat shock protein 70 cognate 4)
- hth (homothorax)
- insc (inscuteable)
- kis (kismet)
- l(2)gd1 (lethal (2) giant discs 1)
- lola (longitudinals lacking)
- lush (lush)
- nate (not enough anterior extension)
- Ndg (Nidogen)
- nej (nejire)
- NetA (Netrin-A)
- ninaE (neither inactivation nor afterpotential E)
- ninaG (ninaG)
- nkd (naked cuticle)
- Nrg (Neuroglian)
- Nrx-IV (Neurexin IV)
- oc (ocelliless)
- oop (out of place)
- Pdh (Photoreceptor dehydrogenase)
- pinta (prolonged depolarization afterpotential (PDA) is not apparent)
- pnt (pointed)
- Poxn (Pox neuro)
- ptc (patched)
- Raf (Raf oncogene)
- Ras85D (Ras oncogene at 85D)
- rdhB (retinol dehydrogenase B)
- Rfx (Rfx)
- rib (ribbon)
- roam (roaming)
- salm (spalt major)
- santa-maria (scavenger receptor acting in neural tissue and majority of rhodopsin is absent)
- Sce (Sex combs extra)
- Scr (Sex combs reduced)
- shg (shotgun)
- sine (sine)
- sli (slit)
- smo (smoothened)
- so (sine oculis)
- Sos (Son of sevenless)
- spen (split ends)
- ss (spineless)
- tll (tailless)
- tor (torso)
- trh (trachealess)
- tsh (teashirt)
- tsl (torso-like)
- ttk (tramtrack)
- Ubx (Ultrabithorax)
- vn (vein)
- vvl (ventral veins lacking)
- wg (wingless)

Phenotype: larval sense organ
Any sense organ of the larva.
Identifier: FBbt:00002639
Synonyms: embryonic/larval sense organ
Parent terms: is a sense organ; part of larva
Child terms with annotated genes: prothoracic dorsal triscolopidial chordotonal organ dch3 (1); mesothoracic dorsal triscolopidial chordotonal organ dch3 (5); metathoracic dorsal triscolopidial chordotonal organ dch3 (3); abdominal lateral monoscolopidial chordotonal organ lch1 (3); abdominal lateral pentascolopidial chordotonal organ lch5 (35); abdominal ventral monoscolopidial chordotonal organ vch1 (8); larval sensillum (66); abdominal ventral monoscolopidial chordotonal organ vch2 (1); embryonic/larval head sense organ (49)
